Organism: Homo sapiens
Source: Harmonizome dataset GAD Gene-Disease Associations
Set type: disease
Association: gene-disease associations curated from genetic association studies
Measurement: genetic association by data aggregation from genome-wide association and other genetic association studies

Genes (22):
NBN, OGG1, XRCC3, ERCC1, MTHFR, RAD51, CYP2E1, XPC, GSTT1, XRCC2, GSTM1, ERCC2, XRCC1, ACE, XPA, ERCC5, SOD2, CYP1A1, ERCC4, CYP2D6, GSTP1, BRCA1

Set: chromosome aberrations; chromosome abnormality
disease cluster belonging to disease group unknown (Genetic Association Database)
